Transcription factor: THAP3 (THAP domain containing 3)
Species: Homo sapiens
Database: ChEA3 tissue library, retina
Content: genes co-expressed with the factor in samples of this tissue

Co-expressed genes (300):
OGFOD2, RAD9A, NUDT17, HGH1, NR1H3, MED22, TARBP2, BRMS1, STK16, AC004967.7, COA4, OR7E38P, MIGA2, TMEM223, RP11-977G19.10, ZNRD2, RPL13AP5, GALE, COMMD5, SNAP47, SDHAF2, STOML2, TIMM10, TUT1, AKIP1,
RPP25L, GTF3C5, NOC4L, THAP4, BRAT1, TSSC4, ZNF408, PYCR3, KTI12, SELENOH, MALSU1, UBXN1, SLC25A38, ZBTB17, HMBS, TAF10, MRPL11, RPL5P23, ZNF282, AIMP2, MAIP1, PARS2, BNIP1, TNIP2, JMJD7,
UROD, MEPCE, CHLSN, ANXA2P1, SNAPC4, TRPT1, PSMC3, DNLZ, MRPL18, NELFE, PEX10, RNF25, ATG4B, THG1L, RPS18P9, MAEA, PAOX, ALKBH4, ACAD9, HPS6, RPS6KB2, MRPL2, RITA1, RP3-461F17.3, CCDC71,
RP11-401L13.4, SMPD2, CPLANE2, WDR46, NUDT22, TIGD5, NELFB, MTG1, RCC1L, AGAP3, TBL3, LSMEM2, ZFPL1, DGKQ, DNPEP, RP11-452G18.2, MAF1, RRP9, MRPL17, BUD31, TAF6L, NAIF1, POLD2, CCDC74B, RNASE10,
CLP1, PDCD2, MRPL23, DDX54, BLOC1S4, SPINDOC, C1orf159, NUDT18, HRAS, AP5Z1, NTMT1, GRK6, INTS5, KRT8P12, LARS2, TMEM240, PSMA5, PSMD14, RPL27A, ZNF511, ZNHIT2, RNASEH2C, MUS81, MRPS24, EEF1A1P3,
TMEM79, KRT8P39, TSPAN17, RPL26L1, SPOUT1, PDCD6IPP1, CHCHD1, RP11-104G3.2, GFER, TSPAN4, RRP12, SLC52A2, ACTN4P1, ABCB8, GTF2IRD1P1, REPIN1, GAPDHP60, AC016894.1, AP002381.2, SRA1, URM1, ATG5, MRPS12, HINT1, MS4A4E,
VPS37D, TRMT61A, DNAAF5, RPS6KA4, INTS15, CYREN, INTS11, FBXL6, RDH14, CDK7, MRPL52, TIMMDC1, PTPMT1, NDOR1, TAF9, RPS2P32, ANKRD13D, ALG1, B4GALT7, GSDMD, PSMA1, YARS2, NSMF, METTL1, ATRIP,
PTDSS2, PTCD1, PTS, NPM1P27, MAP3K11, MRPL14, NUBP2, SPSB2, SETD9, CTD-2290C23.1, GFM2, ARPC1A, RPS14, FADD, MRPL21, LIPT2, CUEDC2, METTL13, FASTK, FIBP, MRPL49, RAB24, MCRS1, RPS14P8, YIF1A,
RPL4P4, C1orf74, MRPS2, FPGS, APRT, GLI4, CCDC74A, MOSPD3, RPL3P6, KRABD3, CNN2P4, MRPS35, POR, NOP16, SURF1, YIF1B, IRF5, RP11-169K16.8, TELO2, NSUN5, PUSL1, DALRD3, SCRIB, KRT8P33, TYSND1,
SFT2D1, SLC35B2, TMEM187, EEF1A1P6, PHB2, RP11-864I4.1, RP4-706A16.3, RFT1, TALDO1, RNF216, GRK2, RPL17P50, RPL12P15, JMJD4, METTL26, RPP40, AC079250.1, KIAA2013, YDJC, PRELID1, RP11-83J16.1, ACADS, ERI3, GPX1, RPS2P5,
PSMA2, PMS2P1, ADCK5, DNAJC30, RP11-234B24.6, PARP3, IGHMBP2, METTL5, BORCS8-MEF2B, RPL12, SLC2A8, RARS1, RP11-321N4.5, RP11-79L9.2, PHGDH, RP11-6K23.1, RPSAP18, TKFC, GRHPR, ENKD1, MTHFS, EIF1AXP1, MRPL47, ARF5, DBNL,
COMMD1, UQCC4, MRPS18C, ZCRB1, PGAM1P5, TSSK6, SLC39A13, SLC2A4RG, RP11-234A1.1, RPS2P46, BOLA2, DHX37, ABHD17A, NSUN5P2, IMPDH2, RP3-337H4.6, RPS10, AC144530.1, JTB, HMGA1P1, NPM1P37, TFB2M, RCE1, TBL2, RABGGTB
